positive regulation of connective tissue growth factor production (GO:0032723)
Mus musculus, miEAA, GO Annotations indirect mature

microRNAs (11):
- mmu-let-7a-5p
- mmu-miR-125a-5p
- mmu-miR-466i-3p
- mmu-miR-669f-3p
- mmu-miR-324-3p
- mmu-miR-511-3p
- mmu-miR-582-5p
- mmu-let-7e-5p
- mmu-miR-3473c
- mmu-let-7b-5p
- mmu-miR-136-5p
